MP_DECREASED_TRACHEAL_CARTILAGE_RING_NUMBER
Mus musculus, MSigDB 2026.2.Mm, Mammalian Phenotype Ontology

less than the expected number of the incomplete C- or U-shaped rings of hyaline cartilage that support the trachea and prevent it from collapsing

Exact source: MP:0004551

Members (9):
- Aldh1a2 (aldehyde dehydrogenase family 1, subfamily A2)
- Trps1 (transcriptional repressor GATA binding 1)
- Nkx2-1 (NK2 homeobox 1)
- Hoxa5 (homeobox A5)
- Wnt5a (WNT family member 5A)
- Fstl1 (follistatin-like 1)
- Shh (sonic hedgehog signaling molecule)
- Notum (notum palmitoleoyl-protein carboxylesterase)
- Bmper (BMP-binding endothelial regulator)
